Organism: Drosophila melanogaster
Source: Alliance of Genome Resources disease annotations
Evidence codes: IEA electronic annotation

Associated genes (1):
- Stim (Stromal interaction molecule): implicated via orthology, IEA based on STIM1 (Hsa)

Disease: immunodeficiency 10
A T cell and NK cell immunodeficiency characterized by onset in childhood of recurrent infections due to defective T- and NK-cell function that has material basis in homozygous mutation in the STIM1 gene on chromosome 11p15.4.
Identifier: DOID:0111970
Synonyms: CID due to STIM1 deficiency; combined immunodeficiency due to STIM1 deficiency; IMD10; Immune Dysfunction with T-Cell Inactivation due to Calcium Entry Defect 2; STIM1 deficiency
Parent terms: is a autosomal recessive disease; is a T cell and NK cell immunodeficiency; is a severe combined immunodeficiency
